Compound: PD226947
Species: Homo sapiens
Database: Probes & Drugs

Targets (5):
- KMT2A (lysine methyltransferase 2A): biochemical pActivity 4.55
- MAPK1 (mitogen-activated protein kinase 1): biochemical pActivity 4.7
- MAPT (microtubule associated protein tau): biochemical pActivity 5.07
- MEN1 (menin 1): biochemical pActivity 4.55
- NCOA3 (nuclear receptor coactivator 3): cellular pActivity 5.49
